Transcription factor: RSF2 (Rsf2p)
Species: Saccharomyces cerevisiae
Database: TFLink, small- and large-scale evidence

Targets (704):
ARE1, AIR2, DFG16, SAP1, PAU16, ATG9, VMA9, MRM1, YHI9, BNA6, FLO1, SMF2, TFB2, NIP1, RAD23, POP3, DIF1, GAL10, REX2, COS12, UGA2, TEA1, CWC15, SHH3, PRY1,
ERG4, HMG2, SEC26, NHP6A, ALD5, THR1, GCV2, ECM12, OYE2, UBP7, PEX1, HEM2, LEU2, ALD6, FIT2, ERG8, NUP145, FRT2, SKI7, MCK1, ALK1, SED5, TDA8, LCB3, HXT1,
PRM6, VEL1, ECM9, AAH1, VTH2, RSF1, SEC24, VPS5, SSK1, SFG1, MPH2, NPR2, FRE5, SLI1, FMP30, MGA1, MRPS17, VPS36, PPE1, MGR2, TLD1, NRG1, TY5A, BIO4, YAP3,
SET4, PAU19, FMP16, HOP2, SPO75, LYS14, CIS3, GYL1, PAU3, PIS1, WSC2, INO1, HMT1, MNN2, SPC19, CAC2, ADO1, RPS4B, MDE1, LEU3, PRM2, APS3, YAH1, PGM1, SSA4,
TRP1, GCN5, GND2, MCD1, PCI8, SHC1, COS7, SPO22, RSM10, PXA2, CST9, PUB1, ADE4, SPS1, TEF4, KIP2, AIR1, PAT1, PSO2, COG7, BLI1, BAP3, GDH1, CSH1, CTR1,
GUT2, LOT5, RRT12, ECM11, IRC13, PHR1, RHO4, BUD30, GRE2, TUF1, CLB2, FET3, SPT5, AIM20, KTR2, ECM32, DAK2, ALD3, PTP3, CDC15, PMT4, HUT1, PDR12, SPS18, ENO2,
RPS7A, MIG3, RAP1, SGA1, PCK1, GPP2, YGK3, MIC12, PPH3, TDA10, BFR1, LPX1, DOC1, MNE1, HAC1, CSE4, DCP2, LOC1, MET14, PGS1, SPO77, HO, RMA1, PCL6, MRPL40,
FRS2, DOG1, MEI5, YIH1, AGP2, MTW1, DAN1, PCL1, ASN2, MRS3, RCL1, YMC2, RPL42B, CYC1, NAT4, YPS5, AMA1, KIN82, INA17, YHB1, DPH6, CCE1, PSP2, REC104, SKM1,
SNU71, IME4, RHO3, DEG1, TKL1, CYS3, MRK1, FCY22, IME2, GIP3, RPB9, SOL1, PAU21, NKP2, SPO13, ECM33, STB6, SPT6, UPS2, MNN10, GPI16, DIA3, JIP4, RRT6, HTD2,
TSC10, FZF1, ALF1, TRR1, BST1, PTC7, CLB3, PIG2, PRY2, SIL1, SAM1, CCR4, ENB1, CLN2, AIM34, IZH3, EFM6, PHD1, PSF3, TIM17, AIM17, SMA1, SAE3, HIS1, SLZ1,
HPR1, YHP1, DPL1, MMR1, FRE1, CIN1, RTA1, HAP4, RTC1, APC11, CDA2, VPS55, GIM3, LIA1, UBC11, ABM1, ITR1, PMA1, GPI8, HSH49, ERV46, MSY1, GAS5, PMU1, PTI1,
ALR2, CSM2, ODC1, NDJ1, HXT12, MOH1, TIM12, ATP20, PIR3, PRM7, RPL36B, YLF2, SUR7, SIZ1, STE7, PUF3, CUZ1, FAR1, AXL2, CTF3, DBP7, OXR1, VBA5, SIP4, AAD10,
PET117, SCS3, RTR2, RPS26B, HEL1, COX23, HSM3, DMC1, MMT2, MIC60, KIN4, IMP3, GSM1, SRO7, RPC25, MRPS8, MIC19, MSK1, RIM4, TRS130, CTT1, AIM45, UGO1, APC4, COQ2,
ESS1, HXK2, OPT2, CPD1, COS10, SPC98, RNH201, PET191, MON2, RAD55, AAC3, SPS2, HXT14, RPS21B, CDC11, DCD1, MTC7, MRPL4, CPR3, RRT7, AIM26, HEF3, TUB2, IDH1, PAU15,
SPC97, PUS1, HPF1, AQY1, YPT6, TAF13, HHO1, MSB2, MAK3, ATP2, SNM1, HSP30, PDH1, SPO20, ROY1, BBP1, ADH6, PAN6, ATG2, KCS1, ATG11, MSB1, DAD2, PIC2, BI4,
AMN1, FIG1, PMA2, ARO80, CMR1, TDA6, ACK1, SRP40, PMT1, BSC4, GMC2, GIP4, BOL3, BUL1, PGA1, AAR2, MND1, ORC1, RBG1, PHO92, CAB3, SGS1, PHO4, MSR1, DDI3,
CDC8, OLI1, FCY21, IDH2, RRT5, CBT1, HEM12, SCW10, PDR5, NDI1, MTM1, LCB1, CCP1, VPS62, SML1, DBP2, TIM18, MRPL49, ATG10, SSQ1, GUT1, RNY1, ARG3, ATG1, NAM9,
ANB1, SIM1, ERC1, PRM9, SUL1, KRE29, ICY1, AFG2, ECL1, SSN3, RAX1, VAN1, RSF2, BIM1, HMRA2, FIR1, FYV12, CDD1, KRE33, SPO12, CYC8, ARN2, SPC24, SPH1, ECM1,
SPS22, DML1, CDC5, YPS1, SXM1, ATG16, GIC2, CAR2, FRE4, PDC6, URA3, DON1, PRP11, MRP7, COX6, BMT6, MOT3, AIF1, ALD2, YPK1, BRN1, NGL1, PMR1, SMC5, MNN4,
GOR1, SLS1, SLM3, ICL2, MNP1, NOP58, DEP1, MEK1, PFK27, ASN1, NDE2, GEP3, ARR2, GNA1, HMS1, IRC7, SMP3, CLB6, HXT9, YOX1, DYN3, UBP13, SEC72, MRPL23, CPS1,
BUD2, RTS2, DSK2, ISC1, ERR3, MEI4, GPI15, HNM1, TOP3, TEP1, RCK1, SWC7, GAT3, BNR1, SIP1, SPS100, SDL1, FUS1, FKH1, IRC18, SPO19, FSH2, GCD7, ERG26, VIP1,
ECM8, MRS6, KAP120, INN1, FRE3, PNT1, ARG80, MAL32, PEP3, ARN1, PMT5, FLO11, VAC8, REE1, UTR2, ENA2, PAN1, SPO11, ATP5, CLU1, ETP1, DBP1, PRK1, SRL3, RPO41,
ECM22, PDR18, DET1, VPS3, MUP1, GAS3, MLH1, HOF1, AGX1, ECM2, GAS1, MIG1, ARG8, SSP1, IST1, RCN1, ADE3, LSM7, UGA4, FYV5, REB1, POL4, SHH4, ANP1, RAD17,
RPN13, DIP5, BUD23, VPS63, DIT2, ISM1, ATG3, FMP48, ERG13, CTK1, SMA2, ATG31, CTF19, PRP2, BUD16, RDR1, MAD2, RKM2, FMP40, PRE5, TAM41, TUB1, KOG1, VPS65, ATP10,
BPL1, RTC4, NAT5, ARL3, TOS6, CDC21, OAC1, REC114, NRM1, XYL2, HAM1, CSI2, ORC5, SWI1, NPL3, CHK1, MLS1, POR2, SSA3, GTO3, PAN5, AZF1, GIT1, YPT10, PRE3,
AIM33, THI21, YCH1, DSS1, ERT1, SUC2, ZPS1, MUP3, MRPL7, ICE2, NTE1, CCT7, VAC17, LSM2, ATS1, YGP1, MAL33, SQS1, PLB2, HES1, WHI3, GCV1, YVC1, NDE1, SET6,
PER1, ISU1, SRT1, SNZ2, MRPL20, IMO32, HOP1, COX7, TUB3, PET9, MMP1, ISW2, RCE1, AIM39, MRP13, PRM3, FRE7, GIC1, CWC22, GAL7, SRL1, QDR2, GND1, SFC1, NAM7,
GDH3, COX4, IWR1, CDC42, MET17, FAR3, ECM27, AQR1, ORC3, LAS21, FIT3, YSW1, KAR9, BSC5, COX5A, TRL1, SRB2, CRS5, TOS1, SLF1, YRF1-7, BSC1, ELO1, COG1, ELP3,
MRPL33, SME1, LYS20, COG6
